Down-sloping shoulder
Homo sapiens, Human Phenotype Ontology gene annotations

Low set, steeply sloping shoulders.

Identifier: HP:0200021
Synonyms: Depressed shoulder; Down-sloping shoulders; Rounded shoulders; Rounded, sloping shoulders; Shoulder depression; Sloping shoulders
Parent terms: is a Abnormal shoulder morphology

Genes with this phenotype in their diseases (44):
- VPS37D (VPS37D subunit of ESCRT-I): Williams syndrome (ORPHA:904, frequent)
- MLXIPL (MLX interacting protein like): Williams-Beuren syndrome (OMIM:194050, frequent)
- GABRA3 (gamma-aminobutyric acid type A receptor subunit alpha3): epilepsy, X-linked 2, with or without impaired intellectual development and dysmorphic features (OMIM:301091, 4/15)
- EIF4H (eukaryotic translation initiation factor 4H): Williams syndrome (ORPHA:904, frequent)
- TRPV4 (transient receptor potential cation channel subfamily V member 4): Charcot-Marie-Tooth disease axonal type 2C (OMIM:606071)
- TBL2 (transducin beta like 2): Williams syndrome (ORPHA:904, frequent)
- FKBP6 (FKBP prolyl isomerase family member 6 (inactive)): Williams syndrome (ORPHA:904, frequent)
- STX1A (syntaxin 1A): Williams syndrome (ORPHA:904, frequent)
- PAX1 (paired box 1): otofaciocervical syndrome 2 (OMIM:615560, 1/3)
- EYA1 (EYA transcriptional coactivator and phosphatase 1): Otofaciocervical Syndrome 1 (OMIM:166780, 1/1)
- TMEM270 (transmembrane protein 270): Williams syndrome (ORPHA:904, frequent)
- LMNA (lamin A/C): dilated cardiomyopathy-hypergonadotropic hypogonadism syndrome (OMIM:212112); mandibuloacral dysplasia with type A lipodystrophy (OMIM:248370, 1/1)
- DNAJC30 (DnaJ heat shock protein family (Hsp40) member C30): Williams syndrome (ORPHA:904, frequent)
- IRX5 (iroquois homeobox 5): craniofacial dysplasia - osteopenia syndrome (OMIM:611174, 9/12)
- NAA10 (N-alpha-acetyltransferase 10, NatA catalytic subunit): microphthalmia, syndromic 1 (OMIM:309800)
- BAZ1B (bromodomain adjacent to zinc finger domain 1B): Williams syndrome (ORPHA:904, frequent)
- LMBRD2 (LMBR1 domain containing 2): developmental delay with variable neurologic and brain abnormalities (OMIM:619694, 1/10)
- EFNB1 (ephrin B1): craniofrontonasal syndrome (OMIM:304110); Craniofrontonasal dysplasia (ORPHA:1520, frequent)
- TBX5 (T-box transcription factor 5): Holt-Oram syndrome (ORPHA:392, occasional); Holt-Oram syndrome (OMIM:142900, 1/1)
- CHD7 (chromodomain helicase DNA binding protein 7): CHARGE syndrome (OMIM:214800)
- METTL27 (methyltransferase like 27): Williams syndrome (ORPHA:904, frequent)
- CBFB (core-binding factor subunit beta): cleidocranial dysplasia 2 (OMIM:620099, 2/7)
- PIEZO2 (piezo type mechanosensitive ion channel component 2): Gordon syndrome (OMIM:114300, 20/20)
- NCF1 (neutrophil cytosolic factor 1): Williams syndrome (ORPHA:904, frequent)
- BCOR (BCL6 corepressor): microphthalmia, syndromic 1 (OMIM:309800)
- PTCH1 (patched 1): basal cell nevus syndrome 1 (OMIM:109400)
- CHRNG (cholinergic receptor nicotinic gamma subunit): autosomal recessive multiple pterygium syndrome (OMIM:265000, 2/3)
- TRMT10A (tRNA methyltransferase 10A): Primary microcephaly-mild intellectual disability-young-onset diabetes syndrome (ORPHA:391408, occasional)
- BUD23 (BUD23 rRNA methyltransferase and ribosome maturation factor): Williams syndrome (ORPHA:904, frequent)
- RFC2 (replication factor C subunit 2): Williams syndrome (ORPHA:904, frequent)
- LIMK1 (LIM domain kinase 1): Williams syndrome (ORPHA:904, frequent)
- GTF2I (general transcription factor IIi): Williams syndrome (ORPHA:904, frequent)
- FIG4 (FIG4 phosphoinositide 5-phosphatase): Yunis-Varon syndrome (OMIM:216340, 1/2)
- ELN (elastin): Williams syndrome (ORPHA:904, frequent); Williams-Beuren syndrome (OMIM:194050, frequent)
- GTF2IRD2 (GTF2I repeat domain containing 2): Williams syndrome (ORPHA:904, frequent)
- SPRTN (SprT-like N-terminal domain): progeroid features-hepatocellular carcinoma predisposition syndrome (OMIM:616200)
- BRD4 (bromodomain containing 4): Cornelia de Lange syndrome 6 (OMIM:620568, 1/1)
- RUNX2 (RUNX family transcription factor 2): Cleidocranial dysplasia (ORPHA:1452, very frequent)
- CUL4B (cullin 4B): X-linked intellectual disability, Cabezas type (ORPHA:85293, very frequent)
- OTUD6B (OTU deubiquitinase 6B): intellectual developmental disorder with dysmorphic facies, seizures, and distal limb anomalies (OMIM:617452, 3/12)
- CLIP2 (CAP-Gly domain containing linker protein 2): Williams syndrome (ORPHA:904, frequent)
- PPP1R15B (protein phosphatase 1 regulatory subunit 15B): microcephaly, short stature, and impaired glucose metabolism 2 (OMIM:616817, occasional); Primary microcephaly-mild intellectual disability-young-onset diabetes syndrome (ORPHA:391408, occasional)
- GTF2IRD1 (GTF2I repeat domain containing 1): Williams syndrome (ORPHA:904, frequent)
- ATP7A (ATPase copper transporting alpha): Occipital horn syndrome (ORPHA:198, occasional)
